# Thalamus, polymodal association cortex related

Organism: Mus musculus
Source: Enrichr library Allen Brain Atlas
Set type: genes expressed above or below the brain average in a brain structure
Resource: http://www.brain-map.org/

Up-regulated or higher (301):
Ppp2r5d, Fign, Shisal1, Acsl3, Mical2, Gpr4, Tcf7l2, Krt18, Nkd1, Tpd52l1, Rab4a, Ptger3, Rbfox1, Gabra4, Ttc19, Lrtm2, Tspan4, Tmem131, Avpi1, Id4, Gpx1, Rgs8, Scai, Gbx2, Rab3c,
Grm1, Creg1, Ifnb1, Snx29, Lrrc36, Xylt2, Kcnc2, Esyt2, Gpr153, Iah1, Dpy19l2, Musk, Gpc1, Ppp4r4, Marco, Cxcl5, Ero1b, Crlf1, Nt5dc3, Osbpl3, Retreg1, Hoxb8, Apln, Aqp1, Rims3,
Trps1, Plcb4, Fabp1, Or6a2, Gdpd5, Myo5c, Xkr9, Pkp2, Extl3, Phactr4, SLC35E2B, Dsg3, Gckr, Pabir2, Prkcd, Umodl1, Cit, Plekha7, Abhd12b, C2ORF88, Pde7b, Far2, Nrip3, Stard6, Pcolce,
Ankrd34c, Iyd, Tspan14, Slc11a1, Bok, Zmat4, Cyth2, Enkur, Gabbr2, Snx31, Cd109, Ctnnbip1, Trit1, Zfp579, Chrna4, Clmn, Mettl8, Tyrp1, Trpv4, Rasl11a, Zfhx3, Kcnip4, Irf8, Gjd4, C9ORF142,
Timp3, Lef1, C1ORF95, Chrnb3, Irag1, Rgs16, Chst2, Odad2, Phactr2, Gjc1, Maob, Inpp4b, Mcub, Zdhhc22, Elmo1, Or14j1, Pbxip1, Prkcq, Zfp804a, Mmgt1, Sptlc2, Kcna4, Nin, Olr1, Prkch,
Flnb, Fem1c, Axin2, Cldn2, Wfdc2, Stxbp4, Camk2d, Npr1, Vangl1, Chrnb2, Rora, Zfp423, Prkg2, Trpm6, Lypd6, Dync1li1, Wfikkn2, Adamts19, Adarb2, Ccdc136, Lamc3, Pappa2, Slc23a2, Shisa9, Ets1,
Cacnb2, Ccdc134, Ctrc, Secisbp2l, Mrps28, Ctnnb1, Ddah1, Gpr12, Srgap1, Dagla, Prc1, Ybey, Tnnt1, Pmvk, Samd5, Adra2b, Gpr151, Insl6, Socs6, Adgra1, Raver2, Sema6a, Rrad, Kcnj12, LHFP,
Spock3, Hrh3, Ppil6, Gdf11, Rab37, Plekhg1, Or6n1, Rreb1, Grid2ip, Cntn4, Ogg1, Pakap, Osbpl5, Tanc1, Kitl, Galnt17, Ramp3, Cbln4, Rspo1, CLEC18B, Ptpn4, Cemip2, Fah, Tekt5, Tm4sf20,
Glrx2, Tspan33, Tmem236, Pdp1, Adamts15, Nid2, Tln2, Rhobtb3, Amotl1, L1cam, Agfg1, Dop1a, Aqp2, Cacna1c, Oprm1, Msx1, Cacng4, Dcakd, Tnc, Ano1, Mif4gd, Ntng1, Epha1, Necab1, C1ORF192,
Crb1, Eml3, Tafa4, AIM1, Cnksr3, Gsto2, Atp11c, Epo, Sntb1, Chst10, Lrrc3b, Tbck, Adarb1, Rorb, Ptpn3, Mef2a, Pheta2, Shc3, Vav3, Slitrk6, Shc1, Vwa3a, Opn1sw, Slc39a12, Kcnj13,
Fhdc1, Eml1, Atp11a, Myo1b, Emx1, F2r, Cwh43, Oprd1, Unc5c, Robo1, Opn3, Cdhr4, Tlcd4, Mgat5b, Tecta, Gtf2ird1, Zap70, Septin10, Nup37, Lrrtm1, Gbe1, Tmprss3, St3gal4, Rims2, Cacng5,
Anapc7, Cnmd, Inpp5a, Gss, C9ORF117, Hydin, Postn, Sh3d19, Zic1, Pstpip1, Tox, Prox1, Gabrd, Chst8, Atp10a, Syt9, Tiam1, C2ORF40, Clvs2, Pcdha5, Fam20c, Cacna1g, Slc29a1, Fryl, Ctnnd1,
TMEM110-MUSTN1

Down-regulated or lower (300):
Retn, MS4A6A, Dop1b, Cnr1, Taf1d, Galnt11, Garin5a, Mcrip2, Pfdn1, Mapk6, Slc6a1, CYP4F8, Zfp24, Crhr1, Det1, Adgrl2, Aurkc, Bcl7b, Ppp2r2b, Slc35b2, Szt2, Plaat3, Pla2g2c, Slc32a1, Thbd,
Mthfd2, Mtf2, Pipox, Socs5, Zg16, Mat1a, Gpr85, Zfp516, Dmwd, Snrnp27, Stat5b, Gng11, Omg, Abhd16a, C12ORF43, Ppm1d, Aplnr, Adamtsl5, Ccl2, Bltp3a, Scamp3, Golga7b, Tmem128, Elmod1, L2hgdh,
Agtr1a, Pax9, Gle1, Negr1, Chek1, Adcy3, UGT2B28, Glis2, Entpd6, Paics, Mgarp, Etv6, Stn1, FAM205A, Hsd17b2, Serpini1, Sigmar1, Tulp4, Sh2d1b1, Csk, Slc9a5, Lmbr1l, Gpt, Gtf2h4, LGALS9B,
Pla2g4a, B4galt6, Pkig, Mcm3ap, Kifc1, Eloc, Fbxo2, Asphd2, Nova1, Insyn2a, Pctp, ZNF773, Afdn, Prmt9, Sinhcaf, Ptpru, Ssr1, Il11ra1, Cdk2ap1, Tent5a, Sytl5, Arhgap26, Penk, Slc35a4, Creb3l3,
Ssh2, Gjd2, Tead2, Foxj3, Pde3b, Kcna3, Best2, Adrb2, Nuak1, Stk40, Dnd1, Kcnc4, Nfib, Mrps6, Parm1, Zng1, Bean1, Cblc, Slc19a2, C19ORF60, Pfkfb3, Gne, Scg3, Rcan1, Ube2v1,
Traf3ip3, Cdkn2b, Foxb1, Gba1, Fosl2, Zfp654, E2f3, Slc26a8, Rbl1, Dhrs3, Art5, Tmem125, Tmem97, Ddit4l, Ints7, Nutf2, Ssbp2, Ccn2, Ghsr, Tmem218, Mlxipl, Prelid3a, Top2b, Igfbp6, Srgap3,
Mfsd6, Ccdc83, Itga10, Il2rb, Rgs10, Tfap2a, Tat, Pde4a, Inpp5f, Pxn, Naa10, Dok4, Cd3e, Slc26a6, Arhgdig, Hcn1, Sorcs1, Pcdhb14, Brd8, C17ORF62, Itfg1, Kcnk13, Vangl2, Samd4, Hnf1b,
Trmt6, Tnpo1, C2ORF42, Syt12, Tgif2lx1, Ttl, Igf2bp3, Htra1, Rnf40, Clip4, Pdk3, Ndufs1, Trappc2l, Ugp2, Terf2ip, Prss12, Pdgfd, Sla, Cmtm4, Irgc, Abhd11, Bid, Cmtm3, Ptch1, Thtpa,
Psenen, Hspa14, Kcnt1, Arhgef12, Cdkn1a, Fhl5, Gmfb, Atp2b4, Oaz2, Mmp9, Ppcs, Gtf2h2, Slc9a6, Mapre1, Ldoc1, Mppe1, Mtf1, Ido1, Aldh1l2, Ptcd2, Dlx2, Mif, Gtf2a1, Dhx34, S100a10,
Dkkl1, Tnfrsf12a, Camk2g, Hlcs, Sv2c, Atmin, Fgfrl1, Prkci, Spag1, Dpf2, Erap1, Adcy7, Arx, Dhcr7, Kpna1, Tyr, Soat2, Ihh, Ctf1, Ano9, Hip1, Washc1, Rragb, Lgr5, Rbp4,
Gabrp, Col6a1, Septin14, Adam33, Rfk, Htr3b, Efhd1, Cmbl, Dmbx1, Slc2a5, Lair1, Tpbg, Mc4r, Rwdd2b, Dnajb4, Rax, Lhx4, Slc16a4, C10ORF71, Dpysl4, Nfxl1, Lias, Traf7, Apoc2, Rhoq,
Htr2a, Crh, Dnajb12, Slc35f5, Btk, Hcrtr1, Htr1a, Lmo2, Wdr18, Rnf139, Mlc1, Ttll12, Sema3a, Pabpc4, Kcnv2, Hectd2, Impa2, KIAA0895, Bckdk, Six1, Srpra, Capza3, C8ORF33, Radil, Mab21l1
